Disease: Rachitic rosary
Species: Homo sapiens
Database: DisGeNET, all sources
UMLS: C4551565
Class: Disease or Syndrome

Score 0.1 to 0.3 (5):
- ALPL (alkaline phosphatase, biomineralization associated)
- CTNS (cystinosin, lysosomal cystine transporter)
- CYP27B1 (cytochrome P450 family 27 subfamily B member 1)
- PHEX (phosphate regulating endopeptidase X-linked)
- CYP2R1 (cytochrome P450 family 2 subfamily R member 1)

Score below 0.1, mostly text-mined (2):
PTH, FGF23
